Transcription factor: SPI1 (Spi-1 proto-oncogene)
Species: Homo sapiens
Database: ChEA3, ARCHS4 co-expression library
Content: the 300 genes whose expression follows the factor's most closely across public RNA-seq samples

Co-expressed genes (300):
NFAM1, WAS, ARRB2, HCK, MYO1F, VASP, LILRB3, CXCR1, LRRC25, CEACAM3, OSCAR, FMNL1, EFHD2, ZDHHC18, ABTB1, FPR1, SECTM1, C5AR1, GMIP, CFP, DOK3, NCF1C, GPSM3, CYTH4, NADK,
NCF2, NCF4, RASGRP4, PILRA, FGR, TNFRSF10C, CXCR2, ADAM8, ARAP1, ITGB2, ADGRG3, FAM157A, MMP25, NCF1, LSP1, LILRB2, SIGLEC5, NCF1B, ICAM3, LILRA6, R3HDM4, GLT1D1, HLA-B, SHKBP1, ALOX5,
TCIRG1, LILRA2, HLA-C, TYROBP, FFAR2, PLEKHO2, CSF3R, FRAT1, ADGRE3, FPR2, PPP1R18, SIRPB2, ADGRE5, ATG16L2, RIN3, PTAFR, TNFRSF1B, ZYX, GNAI2, IFITM2, CORO1A, MOB3A, P2RY13, SMAP2, SIRPB1,
HK3, RARA, GRK2, FRAT2, PLCB2, MSRB1, MNDA, CYBA, HRH2, FCGR3B, DPEP2, TLR8, XPO6, ARHGAP30, LILRA5, SBNO2, PHOSPHO1, NBEAL2, ARHGAP45, MBOAT7, SH3BP1, PROK2, TGFB1, SIGLEC14, SLC12A9,
FGD3, ZBTB7B, ARHGAP27, SIPA1, PRKCD, YPEL3, RHOG, ITGAX, ZNF467, PTPN6, LGALS9, HLA-A, THEMIS2, DYSF, IL17RA, FCGR3A, VNN2, TYMP, CCR1, LAPTM5, CCDC88B, CSK, LYN, EVI2B, HLA-E,
ARHGAP4, HCLS1, FCN1, AP5B1, SIGLEC9, RPS6KA1, STK40, LITAF, S1PR4, AKNA, SIRPA, GRK6, LILRA1, FLOT2, NLRC4, CTSS, PLBD1, S100A9, IL6R, LFNG, RGS14, RGS19, HCG27, CCR3, JAML,
RAC2, MXD1, SLC43A2, STAT6, TNFRSF1A, LRP10, AQP9, PARVG, ABCA7, SAP25, TFEB, IMPDH1, LIMD2, APOBEC3A, EHBP1L1, MAP3K3, PIK3CD, ELF4, CD300LB, B3GNT8, RASSF2, ARHGEF1, CEBPB, CD37, STK10,
UNC93B1, RXRA, STXBP2, PHC2, UNC13D, MAN2B1, SELL, SH3BP2, KLF2, DENND3, COTL1, OXER1, OGFR, LST1, FAM78A, LILRA3, GRN, LRCH4, SLC15A3, SLC6A6, PRAM1, ADGRE2, MAP3K11, CHST15, CLEC7A,
RAB43, MED25, FCGRT, ALPL, BCL3, LCP1, TYK2, CPPED1, PADI4, FOLR3, MYO9B, GPBAR1, GLIPR2, TLR2, PSTPIP1, ITGAM, PREX1, APBB1IP, RASGRP2, PGLYRP1, FKBP8, RNF166, SLC45A4, IGSF6, PPP1R9B,
PSD4, GCA, MEFV, PIK3R5, IFI30, MPEG1, TBXAS1, KCNE3, TXNIP, ARHGAP25, WIPF1, TLR4, FES, SEMA4A, CD300LF, EMILIN2, DHX34, CTDSP1, TNFRSF14, SLC25A39, CSF2RB, PBX2, FERMT3, CNN2, HLX,
PARP10, SASH3, ADGRE1, SELPLG, CD14, ANKRD13D, MX2, ADA2, NLRP12, WDTC1, RELT, OAZ1, LCP2, PPM1F, TLR6, LIMK2, PPM1M, TRIM25, NOD2, NRROS, PTK2B, SYK, PLEKHO1, TFE3, VAV1,
GYPC, KCNQ1, CD53, CTSZ, BST1, STAT5B, IL4R, GNB2, MYD88, DEF6, MYO1G, MCL1, PSAP, CLEC4E, NTNG2, CD68, TBC1D10C, TLR1, OR52K3P, CLEC12A, MARK2, RNF19B, ELL, MGAT1, ITM2B
